# regulation of insulin receptor signaling pathway (GO:0046626)

Organism: Caenorhabditis elegans
Source: WormEnrichr library GO Biological Process GeneRIF Predicted zscore
Set type: genes predicted for the term from their co-expression with genes already linked to it

Genes (200):
fmil-1, unc-16, egl-10, sup-37, bug-1, dop-2, arrd-6, gpa-7, pll-1, T13H5.1, rgs-6, nca-2, camt-1, daf-5, unc-73, tax-6, ncx-4, aat-5, K10C3.4, dgk-3, unc-10, gar-2, rbf-1, egl-8, wdfy-3,
hlh-30, mpz-1, unc-13, magi-1, sipa-1, gpcp-1, mfsd-6, zag-1, unc-49, lin-14, F10E7.9, unc-44, Y43F8C.3, kcnl-1, jip-1, pef-1, sma-9, twk-2, T12A7.2, eat-4, dop-6, nhl-3, kpc-1, frm-8, unc-51,
syd-1, K05F1.6, tba-5, sul-2, madd-2, unc-2, Y53F4B.12, amt-3, mml-1, nrx-1, glc-3, cfi-1, rga-6, C03H5.6, ZK1307.7, pde-1, fbxl-1, nssp-70, dgk-5, R06C1.6, tpa-1, H10E21.5, aex-3, unc-9, DH11.5,
mig-38, nsy-1, grk-1, M03C11.1, olrn-1, cdka-1, toe-4, pde-3, twk-17, sea-2, nhr-157, bam-2, ckr-2, ZC443.3, trp-2, dip-2, vhp-1, dmsr-8, cal-4, dmsr-1, Y64G10A.7, dop-5, kvs-3, ckk-1, scd-1,
F32B5.7, frm-7, seb-3, H01G02.3, T28B11.1, ser-3, nhr-4, ndrr-2, unc-79, daf-4, F53C3.5, unc-80, daf-3, tent-5, zfp-1, nrsn-1, nlp-8, F20D6.8, dyn-1, glb-25, nhr-1, unc-103, gpa-3, F26F12.3, mgl-2,
acr-5, spc-1, Y39G10AR.11, M02E1.1, F58D5.5, plc-1, unc-18, nlr-1, nhr-40, rpm-1, mgl-3, F28E10.1, unc-26, C29H12.6, F28C1.3, ptp-3, unc-7, nep-26, hif-1, Y54G2A.26, glb-24, unc-77, abts-3, lin-59, let-526,
zfh-2, dpy-21, unc-53, mnk-1, egl-2, gbb-1, daf-19, jnk-1, nhr-88, lgc-39, prhg-1, pdfr-1, xbx-5, cest-19, nhr-6, dgk-1, cpna-5, tbc-8, hda-4, fbxa-24, jac-1, ptl-1, ptp-1, rpi-2, ZC581.9,
trk-1, mef-2, pitp-1, snt-3, W06H8.6, K09F5.6, F21D12.3, cab-1, gfrl-1, qui-1, pde-4, tom-1, nep-11, VM106R.1, C24A8.6, R05G6.10, K02A6.3, miz-1, unc-14, unc-70, R04E5.8, F33G12.6, T04C9.1, marc-5, ilcr-1
